Organism: Saccharomyces cerevisiae
Source: YeastEnrichr library PPI Hubs BioGRID 2018
Set type: interaction partners of the named gene

Genes (83):
- NOC2 (mRNA-binding ribosome synthesis protein NOC2)
- URB1 (Urb1p)
- EBP2 (Ebp2p)
- GAR1 (H/ACA snoRNP pseudouridylase subunit GAR1)
- PRP43 (DEAH-box ATP-dependent RNA helicase PRP43)
- CDC28 (cyclin-dependent serine/threonine-protein kinase CDC28)
- NOP15 (rRNA-binding ribosome biosynthesis protein NOP15)
- NOP1 (rRNA methyltransferase NOP1)
- COQ10 (ubiquinone-binding protein COQ10)
- UTP23 (rRNA-binding ribosome biosynthesis protein UTP23)
- RPF2 (rRNA-binding ribosome biosynthesis protein RPF2)
- SAM50 (SAM complex subunit SAM50)
- DSE4 (endo-1,3(4)-beta-glucanase)
- NAF1 (RNA-binding snoRNP assembly protein)
- SNR42 (ncRNA)
- LSM1 (Lsm1p)
- SMB1 (mRNA splicing protein SMB1)
- SBP1 (Sbp1p)
- NOP9 (RNA-binding RNA processing protein NOP9)
- DBP2 (DEAD-box ATP-dependent RNA helicase DBP2)
- NOP6 (Nop6p)
- CRM1 (exportin CRM1)
- COI1 (Coi1p)
- UPA2 (putative methyltransferase)
- RPA34 (DNA-directed RNA polymerase I subunit RPA34)
- ERB1 (ribosome biogenesis protein ERB1)
- DBP6 (putative ATP-dependent RNA helicase DBP6)
- PEX30 (peroxisome biogenesis protein)
- AAR2 (U5 snRNP complex subunit AAR2)
- UPA1 (putative methyltransferase)
- CBC2 (nuclear cap-binding protein subunit CBC2)
- KRR1 (ribosome biosynthesis protein KRR1)
- RPA135 (DNA-directed RNA polymerase I core subunit RPA135)
- RRP5 (Rrp5p)
- DBP3 (RNA-dependent ATPase DBP3)
- PXR1 (telomerase inhibitor)
- SSB2 (Hsp70 family ATPase SSB2)
- MAK21 (RNA-binding ribosome biosynthesis protein MAK21)
- SHQ1 (Hsp90 cochaperone SHQ1)
- MMS22 (Mms22p)
- SNR30 (ncRNA)
- MPT5 (Mpt5p)
- SMT3 (SUMO family protein SMT3)
- SNR32 (ncRNA)
- PRP4 (U4/U6-U5 snRNP complex subunit PRP4)
- STM1 (Stm1p)
- DSN1 (MIND complex subunit DSN1)
- HTA2 (histone H2A)
- NOP7 (mRNA-binding ribosome synthesis protein NOP7)
- PDE2 (3',5'-cyclic-nucleotide phosphodiesterase PDE2)
- GIS2 (mRNA-binding translational activator GIS2)
- SRO9 (Sro9p)
- KRI1 (Kri1p)
- PUF2 (Puf2p)
- SNR19 (ncRNA)
- SNR37 (ncRNA)
- SNU66 (U4/U6-U5 snRNP complex subunit SNU66)
- DHH1 (DExD/H-box ATP-dependent RNA helicase DHH1)
- NOP10 (snoRNP complex protein NOP10)
- PUF3 (mRNA-binding protein PUF3)
- BFR1 (Bfr1p)
- PAT1 (deadenylation-dependent mRNA-decapping factor PAT1)
- TOM1 (E3 ubiquitin-protein ligase TOM1)
- SPB4 (ATP-dependent RNA helicase SPB4)
- MUS81 (Mus81p)
- UTP10 (snoRNA-binding rRNA-processing protein UTP10)
- RLP7 (Rlp7p)
- CBF5 (pseudouridine synthase CBF5)
- RPA43 (DNA-directed RNA polymerase I subunit RPA43)
- UTP21 (rRNA-processing protein UTP21)
- HAS1 (ATP-dependent RNA helicase HAS1)
- SNR10 (ncRNA)
- SPT15 (TATA-binding protein)
- BRE5 (Bre5p)
- RBP95 (RNA-binding ribosome assembly factor RBP95)
- VAM6 (Vam6p)
- NOC4 (ribosome biosynthesis protein NOC4)
- HMO1 (Hmo1p)
- PAB1 (polyadenylate-binding protein)
- UBP3 (mRNA-binding ubiquitin-specific protease UBP3)
- SNU114 (U5 snRNP GTPase SNU114)
- NAB2 (mRNA-binding protein NAB2)
- SMN2

Gene set: NHP2
